Organism: Escherichia coli K-12
Source: Gene Ontology annotations
Aspect: molecular function
Evidence codes: EXP inferred from experiment; IEA electronic annotation; NAS non-traceable author statement

Genes annotated directly (2):
- xdhB: enables, IEA
- xdhA: enables, EXP PMID:10986234; IEA

Complexes and other annotated entities (1):
- XdhABC xanthine dehydrogenase complex: enables, NAS PMID:10986234

GO term: xanthine dehydrogenase activity
Catalysis of the reaction: xanthine + NAD+ + H2O = urate + NADH + H+.
Identifier: GO:0004854
Parent terms: is a oxidoreductase activity, acting on CH or CH2 groups, NAD or NADP as acceptor
